Organism: Xenopus tropicalis
Source: Alliance of Genome Resources disease annotations
Evidence codes: IEA electronic annotation

Associated genes (1):
- bcl2 (B-cell CLL/lymphoma 2): implicated via orthology, IEA based on Bcl2 (Mmu)

Disease: oligomeganephronia
A renal hypoplasia characterized by bilateral reduced kidney size with a marked decrease in the total number of nephrons.
Identifier: DOID:0111142
Synonyms: Oligomeganephronic renal hypoplasia
Parent terms: is a renal hypoplasia
